Epm2aip1
Mus musculus, miEAA, miRTarBase mature

microRNAs (2):
- mmu-miR-186-5p
- mmu-miR-9-5p
